Organism: Mus musculus
Source: Mouse Genome Informatics, Mammalian Phenotype annotations of single-gene genotypes

Genes whose perturbation gives this phenotype (4):
- Ece1 (endothelin converting enzyme 1): Ece1<tm1Reh>/Ece1<tm1Reh> PMID:9449665
- Gcm2 (glial cells missing homolog 2): Gcm2<tm1.2Malx>/Gcm2<tm1.2Malx> PMID:24736975
- Hoxa1 (homeobox A1): Hoxa1<tm3.1Mrc>/Hoxa1<tm3.1Mrc> PMID:21940751
- Phc1 (polyhomeotic 1): Phc1<tm1Os>/Phc1<tm1Os> PMID:9367423

Phenotype: parathyroid hypoplasia
decrease in the number of normal cells in normal arrangement in the parathyroid gland, typically resulting in decreased size
Identifier: MP:0003494
Synonyms: hypoplastic parathyroid gland
Parent terms: is a small parathyroid gland
